Organism: Macaca mulatta
Source: Gene Ontology annotations
Aspect: molecular function
Evidence codes: IEA electronic annotation

Genes annotated directly (1):
- ECHDC1 (ethylmalonyl-CoA decarboxylase 1): enables, IEA

GO term: methyl/ethyl malonyl-CoA decarboxylase activity
Catalysis of the reaction: (S)-methylmalonyl-CoA + H+ = CO2 + propanoyl-CoA or (2S)-ethylmalonyl-CoA + H+ = butanoyl-CoA + CO2.
Identifier: GO:0004492
Parent terms: is a carboxy-lyase activity
